Uterus bilocularis
Homo sapiens, DisGeNET, all sources

UMLS: C0152240
Class: Congenital Abnormality

Score 0.1 to 0.3 (1):
HOXA13

Score below 0.1, mostly text-mined (5):
HOXA10, HOXA11, EMX2, ITGAV, TENM1
